H2BP1 (Homo sapiens): relations recorded in curated interaction databases

H2BP1 interacts with MEN1 (BioGRID) [PMID 14992727]; NOC2L (BioGRID) [PMID 16322561].